Cops7b
Mus musculus, miEAA, miRTarBase mature

microRNAs (11):
mmu-miR-1930-5p mmu-miR-329-3p mmu-miR-344d-3p mmu-miR-344e-3p mmu-miR-362-3p mmu-miR-410-3p mmu-miR-466f-3p mmu-miR-466i-3p mmu-miR-466m-3p mmu-miR-466o-3p mmu-miR-490-3p
